Relations of Homo sapiens RECQL4 in curated interaction databases, through Pathway Commons (part 2 of 2)

RECQL4 interacts with MTA1 (BioGRID) [PMID 29229926]; MTA2 (BioGRID) [PMID 29229926]; MTAP (BioGRID) [PMID 29229926]; MTDH (BioGRID) [PMID 29229926]; MTERF3 (BioGRID) [PMID 29229926]; MTHFD1 (BioGRID) [PMID 29229926]; MTHFD1L (BioGRID) [PMID 29229926]; MTHFR (BioGRID) [PMID 29229926]; MTMR3 (BioGRID) [PMID 29229926]; MTREX (BioGRID) [PMID 29229926]; MYBBP1A (BioGRID) [PMID 29229926]; MYC (BioGRID) [PMID 29467282]; MYL12A (BioGRID) [PMID 29229926]; MYL6 (BioGRID) [PMID 29229926]; MYL6B (BioGRID) [PMID 29229926]; MYO1D (BioGRID) [PMID 29229926]; MYO6 (BioGRID) [PMID 29229926]; NAE1 (BioGRID) [PMID 29229926]; NAGK (BioGRID) [PMID 29229926]; NAP1L1 (BioGRID) [PMID 29229926, 34921745]; NAP1L4 (BioGRID) [PMID 29229926, 34921745]; NASP (BioGRID) [PMID 29229926]; NBN (BioGRID) [PMID 29229926, 30594395]; NCAPG (BioGRID) [PMID 29229926]; NCBP1 (BioGRID) [PMID 29229926].
RECQL4 interacts with NCBP2 (BioGRID) [PMID 29229926]; NCL (BioGRID) [PMID 29229926]; NDUFA4 (BioGRID) [PMID 29229926]; NDUFA9 (BioGRID) [PMID 29229926]; NDUFAF5 (BioGRID) [PMID 29229926]; NDUFB4 (BioGRID) [PMID 29229926]; NDUFS1 (BioGRID) [PMID 29229926]; NDUFS2 (BioGRID) [PMID 29229926]; NDUFS3 (BioGRID) [PMID 29229926]; NDUFS8 (BioGRID) [PMID 29229926]; NECAP1 (BioGRID) [PMID 29229926]; NELFB (BioGRID) [PMID 29229926]; NEUROG3 (IntAct/BioGRID) [PMID 28514442, 33961781]; NIFK (BioGRID) [PMID 29229926]; NLGN3 (IntAct/BioGRID) [PMID 28514442, 33961781]; NMD3 (BioGRID) [PMID 29229926]; NME1 (BioGRID) [PMID 29229926]; NME2P1 (BioGRID) [PMID 29229926]; NOA1 (BioGRID) [PMID 29229926]; NOB1 (BioGRID) [PMID 29229926]; NOM1 (BioGRID) [PMID 29229926]; NONO (BioGRID) [PMID 29229926]; NOP2 (BioGRID) [PMID 29229926]; NOSIP (BioGRID) [PMID 29229926]; NPLOC4 (BioGRID) [PMID 29229926].
RECQL4 interacts with NPM1 (BioGRID) [PMID 29229926, 34921745]; NPM3 (BioGRID) [PMID 29229926, 34921745]; NRDC (BioGRID) [PMID 29229926]; NSMCE1 (BioGRID) [PMID 29229926]; NSMCE3 (BioGRID) [PMID 29229926]; NSUN2 (BioGRID) [PMID 29229926]; NSUN5P1 (BioGRID) [PMID 33961781]; NT5DC2 (BioGRID) [PMID 29229926]; NTPCR (BioGRID) [PMID 29229926]; NUBP2 (BioGRID) [PMID 33961781]; NUDC (BioGRID) [PMID 29229926]; NUDT21 (BioGRID) [PMID 29229926]; NUP155 (BioGRID) [PMID 29229926]; NUP160 (BioGRID) [PMID 29229926]; NUP188 (BioGRID) [PMID 29229926]; NUP205 (BioGRID) [PMID 29229926]; NUP37 (BioGRID) [PMID 29229926]; NUP42 (BioGRID) [PMID 29229926]; NUP43 (BioGRID) [PMID 29229926]; NUP50 (BioGRID) [PMID 29229926]; NUP85 (BioGRID) [PMID 29229926]; NUP88 (BioGRID) [PMID 29229926]; NUP93 (BioGRID) [PMID 29229926]; NUSAP1 (BioGRID) [PMID 29229926]; NXF1 (BioGRID) [PMID 29229926].
RECQL4 interacts with NXN (BioGRID) [PMID 29229926]; OC90 (BioGRID) [PMID 33961781]; OLA1 (BioGRID) [PMID 29229926]; OPA1 (BioGRID) [PMID 29229926]; OPLAH (BioGRID) [PMID 29229926]; ORC2 (BioGRID) [PMID 29229926]; ORC3 (BioGRID) [PMID 29229926]; ORC4 (BioGRID) [PMID 29229926]; P4HA2 (IntAct/BioGRID) [PMID 28514442]; P4HB (BioGRID) [PMID 29229926]; PABPC1 (BioGRID) [PMID 29229926]; PABPC4 (BioGRID) [PMID 29229926]; PABPN1 (BioGRID) [PMID 29229926]; PAF1 (BioGRID) [PMID 29229926]; PAICS (BioGRID) [PMID 29229926]; PALS1 (BioGRID) [PMID 29229926]; PANX3 (BioGRID) [PMID 29229926]; PARK7 (BioGRID) [PMID 29229926]; PARP1 (BioGRID) [PMID 29229926]; PARP16 (BioGRID) [PMID 29229926]; PARS2 (BioGRID) [PMID 29229926]; PASK (BioGRID) [PMID 24778252, 29229926]; PBDC1 (BioGRID) [PMID 29229926]; PBK (BioGRID) [PMID 29229926]; PC (BioGRID) [PMID 29229926].
RECQL4 interacts with PCBP1 (BioGRID) [PMID 29229926]; PCBP2 (BioGRID) [PMID 29229926]; PCCB (BioGRID) [PMID 29229926]; PCGF5 (BioGRID) [PMID 29229926]; PCMT1 (BioGRID) [PMID 29229926]; PCNA (BioGRID) [PMID 29229926]; PCNX1 (BioGRID) [PMID 29229926]; PDCD2 (BioGRID) [PMID 29229926]; PDHA1 (BioGRID) [PMID 29229926]; PDHA2 (BioGRID) [PMID 29229926]; PDHB (BioGRID) [PMID 29229926]; PDIA3 (BioGRID) [PMID 29229926]; PDIA6 (BioGRID) [PMID 29229926]; PDK3 (BioGRID) [PMID 29229926]; PDLIM5 (BioGRID) [PMID 29229926]; PEG3 (BioGRID) [PMID 29229926]; PELO (BioGRID) [PMID 29229926]; PFDN2 (BioGRID) [PMID 29229926]; PFN1 (BioGRID) [PMID 29229926]; PFN2 (BioGRID) [PMID 29229926]; PGAM1 (BioGRID) [PMID 29229926]; PGAM5 (BioGRID) [PMID 29229926]; PGRMC1 (BioGRID) [PMID 29229926]; PHAX (BioGRID) [PMID 29229926]; PHB1 (BioGRID) [PMID 29229926].
RECQL4 interacts with PHB2 (BioGRID) [PMID 29229926]; PHF10 (BioGRID) [PMID 29229926]; PHF6 (BioGRID) [PMID 29229926]; PHGDH (BioGRID) [PMID 29229926]; PHKA1 (BioGRID) [PMID 29229926]; PHKA2 (BioGRID) [PMID 29229926]; PIGT (BioGRID) [PMID 29229926]; PIH1D1 (BioGRID) [PMID 29229926]; PIP5K1A (BioGRID) [PMID 29229926]; PIPSL (BioGRID) [PMID 29229926, 33961781]; PJA2 (BioGRID) [PMID 29229926]; PKM (BioGRID) [PMID 29229926]; PLEC (IntAct/BioGRID) [PMID 30021884]; PLEKHG7 (BioGRID) [PMID 33961781]; PLK1 (BioGRID) [PMID 29229926]; PLOD1 (BioGRID) [PMID 29229926]; PLOD2 (BioGRID) [PMID 29229926]; PLRG1 (BioGRID) [PMID 29229926]; PLS1 (BioGRID) [PMID 29229926]; PLS3 (BioGRID) [PMID 29229926]; PMPCA (BioGRID) [PMID 29229926]; PMPCB (BioGRID) [PMID 29229926]; PNMA2 (BioGRID) [PMID 29229926, 33961781]; PNO1 (BioGRID) [PMID 29229926]; POLD2 (BioGRID) [PMID 29229926].
RECQL4 interacts with POLDIP3 (BioGRID) [PMID 29229926]; POLE3 (BioGRID) [PMID 29229926]; POLR1C (BioGRID) [PMID 29229926]; POLR2A (BioGRID) [PMID 29229926]; POLR2B (BioGRID) [PMID 29229926]; POLR2C (BioGRID) [PMID 29229926]; POLR2E (BioGRID) [PMID 29229926]; POLR2G (BioGRID) [PMID 29229926]; POLR2H (BioGRID) [PMID 29229926]; POLR3A (BioGRID) [PMID 29229926]; POLR3D (BioGRID) [PMID 29229926]; POLRMT (BioGRID) [PMID 29229926]; POP1 (BioGRID) [PMID 29229926]; POT1 (IntAct/BioGRID) [PMID 21044950]; POTEKP (BioGRID) [PMID 29229926]; PPA2 (BioGRID) [PMID 29229926]; PPAT (BioGRID) [PMID 29229926]; PPIA (BioGRID) [PMID 29229926]; PPIE (BioGRID) [PMID 29229926]; PPIH (BioGRID) [PMID 29229926]; PPIL4 (BioGRID) [PMID 29229926]; PPM1G (BioGRID) [PMID 29229926, 34921745]; PPP1CA (BioGRID) [PMID 29229926]; PPP1CC (BioGRID) [PMID 29229926]; PPP1R12A (BioGRID) [PMID 29229926].
RECQL4 interacts with PPP2CA (BioGRID) [PMID 29229926]; PPP2CB (BioGRID) [PMID 34921745]; PPP2R1A (BioGRID) [PMID 29229926, 34921745]; PPP2R1B (BioGRID) [PMID 29229926]; PPP2R2A (BioGRID) [PMID 29229926, 34921745]; PPP2R2B (IntAct) [PMID 19156129]; PPP2R2D (BioGRID) [PMID 29229926]; PPP2R5E (BioGRID) [PMID 29229926]; PPP3CA (BioGRID) [PMID 29229926]; PPP4R1L (BioGRID) [PMID 33961781]; PPP5C (BioGRID) [PMID 29229926]; PPP6C (BioGRID) [PMID 29229926]; PPP6R1 (BioGRID) [PMID 29229926]; PPP6R2 (BioGRID) [PMID 29229926]; PPP6R3 (BioGRID) [PMID 29229926]; PRDX1 (BioGRID) [PMID 29229926]; PRDX2 (BioGRID) [PMID 29229926]; PRDX3 (BioGRID) [PMID 29229926]; PRDX4 (BioGRID) [PMID 29229926]; PRDX6 (BioGRID) [PMID 29229926]; PRG4 (BioGRID) [PMID 29229926]; PRIM1 (BioGRID) [PMID 29229926]; PRIM2 (BioGRID) [PMID 29229926]; PRKACA (BioGRID) [PMID 29229926]; PRKACB (BioGRID) [PMID 29229926, 34244791].
RECQL4 interacts with PRKACG (BioGRID) [PMID 33961781]; PRKAG1 (BioGRID) [PMID 29229926]; PRKAG3 (BioGRID) [PMID 33961781]; PRKAR1A (BioGRID) [PMID 29229926]; PRKAR2A (BioGRID) [PMID 29229926]; PRKDC (BioGRID) [PMID 29229926]; PRMT1 (BioGRID) [PMID 29229926]; PRMT5 (BioGRID) [PMID 29229926]; PRPF19 (BioGRID) [PMID 29229926]; PRPF4 (BioGRID) [PMID 29229926]; PRPF8 (BioGRID) [PMID 29229926]; PRPS1 (BioGRID) [PMID 29229926]; PRPSAP2 (BioGRID) [PMID 29229926]; PRRC2A (BioGRID) [PMID 29229926]; PRRC2C (BioGRID) [PMID 29229926]; PRSS23 (IntAct/BioGRID/HPRD) [PMID 16169070]; PSMA1 (BioGRID) [PMID 29229926]; PSMA2 (BioGRID) [PMID 29229926]; PSMA3 (BioGRID) [PMID 29229926]; PSMA4 (BioGRID) [PMID 29229926]; PSMA5 (BioGRID) [PMID 29229926]; PSMA6 (BioGRID) [PMID 29229926]; PSMA7 (BioGRID) [PMID 29229926]; PSMA8 (BioGRID) [PMID 29229926]; PSMB1 (BioGRID) [PMID 29229926].
RECQL4 interacts with PSMB2 (BioGRID) [PMID 29229926]; PSMB3 (BioGRID) [PMID 29229926]; PSMB4 (BioGRID) [PMID 29229926]; PSMB5 (BioGRID) [PMID 29229926]; PSMB6 (BioGRID) [PMID 29229926]; PSMB7 (BioGRID) [PMID 29229926]; PSMC1 (BioGRID) [PMID 29229926]; PSMC2 (BioGRID) [PMID 29229926]; PSMC3 (BioGRID) [PMID 29229926]; PSMC4 (BioGRID) [PMID 29229926]; PSMC5 (BioGRID) [PMID 29229926]; PSMC6 (BioGRID) [PMID 29229926]; PSMD1 (BioGRID) [PMID 29229926]; PSMD11 (BioGRID) [PMID 29229926]; PSMD12 (BioGRID) [PMID 29229926]; PSMD13 (BioGRID) [PMID 29229926]; PSMD14 (BioGRID) [PMID 29229926]; PSMD2 (BioGRID) [PMID 29229926]; PSMD3 (BioGRID) [PMID 29229926]; PSMD6 (BioGRID) [PMID 29229926]; PSMD7 (BioGRID) [PMID 29229926]; PSMD8 (BioGRID) [PMID 29229926]; PSMD9 (BioGRID) [PMID 29229926]; PSME1 (BioGRID) [PMID 29229926]; PSME2 (BioGRID) [PMID 29229926].
RECQL4 interacts with PSME3 (BioGRID) [PMID 29229926]; PSRC1 (BioGRID) [PMID 34921745]; PTBP1 (BioGRID) [PMID 29229926]; PTCD1 (BioGRID) [PMID 29229926]; PTCD3 (BioGRID) [PMID 29229926]; PTDSS1 (BioGRID) [PMID 29229926]; PTGES3 (BioGRID) [PMID 29229926, 33961781]; PTPRM (BioGRID) [PMID 34921745]; PTRH2 (BioGRID) [PMID 29229926]; PUF60 (BioGRID) [PMID 29229926]; PYCR1 (BioGRID) [PMID 29229926]; PYCR2 (BioGRID) [PMID 29229926]; PYCR3 (BioGRID) [PMID 29229926]; QARS1 (BioGRID) [PMID 29229926]; QPCTL (BioGRID) [PMID 29229926]; RAB10 (BioGRID) [PMID 29229926]; RAB1A (BioGRID) [PMID 29229926]; RAB5A (BioGRID) [PMID 29229926]; RAB5C (BioGRID) [PMID 29229926]; RACK1 (BioGRID) [PMID 29229926]; RAD18 (BioGRID) [PMID 29229926]; RAD23B (BioGRID) [PMID 29229926]; RAD50 (BioGRID) [PMID 29229926, 30594395]; RAD51 (IntAct/DIP) [PMID 18562274]; RAD51C (BioGRID) [PMID 29229926].
RECQL4 interacts with RALY (BioGRID) [PMID 29229926]; RAN (BioGRID) [PMID 29229926]; RANBP1 (BioGRID) [PMID 29229926]; RANBP10 (BioGRID) [PMID 29229926]; RANBP2 (BioGRID) [PMID 29229926]; RANBP6 (BioGRID) [PMID 29229926, 34921745]; RANBP9 (BioGRID) [PMID 29229926]; RANGAP1 (BioGRID) [PMID 29229926]; RARA (BioGRID) [PMID 29229926, 34921745]; RARS1 (BioGRID) [PMID 29229926]; RBBP4 (BioGRID) [PMID 29229926]; RBBP5 (BioGRID) [PMID 29229926]; RBBP7 (BioGRID) [PMID 29229926]; RBBP8 (BioGRID) [PMID 29229926, 34921745]; RBFA (BioGRID) [PMID 29229926]; RBM14 (BioGRID) [PMID 29229926]; RBM22 (BioGRID) [PMID 29229926]; RBM34 (BioGRID) [PMID 29229926]; RBM8A (BioGRID) [PMID 29229926]; RBMX (BioGRID) [PMID 29229926]; RCC1 (BioGRID) [PMID 29229926]; RCC1L (BioGRID) [PMID 29229926]; RCC2 (BioGRID) [PMID 29229926]; RCL1 (BioGRID) [PMID 29229926]; RCN2 (BioGRID) [PMID 29229926, 34921745].
RECQL4 interacts with RCOR1 (BioGRID) [PMID 29229926]; RECQL5 (BioGRID) [PMID 19270065]; RESF1 (BioGRID) [PMID 29229926]; RFC1 (BioGRID) [PMID 29229926]; RFC2 (BioGRID) [PMID 29229926]; RFC3 (BioGRID) [PMID 29229926]; RFC4 (BioGRID) [PMID 29229926]; RFC5 (BioGRID) [PMID 29229926]; RFXANK (BioGRID) [PMID 33961781]; RING1 (BioGRID) [PMID 29229926]; RIOK1 (BioGRID) [PMID 29229926]; RIOK2 (BioGRID) [PMID 29229926]; RIOX2 (BioGRID) [PMID 29229926]; RNF123 (BioGRID) [PMID 29676528]; RNF2 (BioGRID) [PMID 29229926]; RNF220 (BioGRID) [PMID 29229926]; RNF8 (BioGRID) [PMID 33674555]; RNGTT (BioGRID) [PMID 29229926]; RNH1 (BioGRID) [PMID 29229926, 33961781]; RNMT (BioGRID) [PMID 29229926]; RNPS1 (BioGRID) [PMID 29229926]; RPA1 (BioGRID) [PMID 29229926]; RPAP1 (BioGRID) [PMID 29229926]; RPAP2 (BioGRID) [PMID 29229926]; RPAP3 (BioGRID) [PMID 29229926].
RECQL4 interacts with RPL10 (BioGRID) [PMID 29229926, 34921745]; RPL10A (BioGRID) [PMID 29229926]; RPL10L (BioGRID) [PMID 29229926]; RPL11 (BioGRID) [PMID 29229926]; RPL12 (BioGRID) [PMID 29229926]; RPL13 (BioGRID) [PMID 29229926, 34921745]; RPL13A (BioGRID) [PMID 29229926]; RPL14 (BioGRID) [PMID 29229926, 34921745]; RPL15 (BioGRID) [PMID 29229926, 34921745]; RPL17 (BioGRID) [PMID 29229926]; RPL18 (BioGRID) [PMID 29229926, 34921745]; RPL18A (BioGRID) [PMID 29229926]; RPL19 (BioGRID) [PMID 29229926, 34921745]; RPL21 (BioGRID) [PMID 29229926, 34921745]; RPL22 (BioGRID) [PMID 29229926]; RPL23 (BioGRID) [PMID 29229926]; RPL23A (BioGRID) [PMID 29229926]; RPL24 (BioGRID) [PMID 29229926, 34921745]; RPL26 (BioGRID) [PMID 29229926]; RPL26L1 (BioGRID) [PMID 29229926]; RPL27 (BioGRID) [PMID 29229926]; RPL27A (BioGRID) [PMID 29229926]; RPL28 (BioGRID) [PMID 29229926, 34921745]; RPL29 (BioGRID) [PMID 29229926]; RPL3 (BioGRID) [PMID 29229926, 34921745].
RECQL4 interacts with RPL30 (BioGRID) [PMID 29229926, 34921745]; RPL31 (BioGRID) [PMID 29229926]; RPL32 (BioGRID) [PMID 29229926, 34921745]; RPL34 (BioGRID) [PMID 29229926]; RPL35 (BioGRID) [PMID 29229926]; RPL35A (BioGRID) [PMID 29229926, 34921745]; RPL36 (BioGRID) [PMID 29229926]; RPL36A (BioGRID) [PMID 29229926, 34921745]; RPL37A (BioGRID) [PMID 29229926]; RPL38 (BioGRID) [PMID 29229926]; RPL4 (BioGRID) [PMID 29229926, 34921745]; RPL5 (BioGRID) [PMID 29229926]; RPL6 (BioGRID) [PMID 29229926, 34921745]; RPL7 (BioGRID) [PMID 29229926, 34921745]; RPL7A (BioGRID) [PMID 29229926]; RPL8 (BioGRID) [PMID 29229926]; RPL9 (BioGRID) [PMID 29229926]; RPL9P7 (BioGRID) [PMID 29229926]; RPL9P8 (BioGRID) [PMID 29229926]; RPLP0 (BioGRID) [PMID 29229926, 34921745]; RPLP0P6 (BioGRID) [PMID 29229926]; RPLP1 (BioGRID) [PMID 29229926]; RPLP2 (BioGRID) [PMID 29229926]; RPN1 (BioGRID) [PMID 29229926]; RPN2 (BioGRID) [PMID 29229926].
RECQL4 interacts with RPP30 (BioGRID) [PMID 29229926]; RPP38 (BioGRID) [PMID 29229926]; RPRD1A (BioGRID) [PMID 29229926]; RPRD1B (BioGRID) [PMID 29229926]; RPS10 (BioGRID) [PMID 29229926]; RPS10P5 (BioGRID) [PMID 29229926]; RPS11 (BioGRID) [PMID 29229926]; RPS12 (BioGRID) [PMID 29229926]; RPS13 (BioGRID) [PMID 29229926]; RPS14 (BioGRID) [PMID 29229926]; RPS15 (BioGRID) [PMID 29229926]; RPS15A (BioGRID) [PMID 29229926]; RPS16 (BioGRID) [PMID 29229926]; RPS17 (BioGRID) [PMID 29229926]; RPS18 (BioGRID) [PMID 29229926]; RPS19 (BioGRID) [PMID 29229926]; RPS19BP1 (BioGRID) [PMID 29229926]; RPS2 (BioGRID) [PMID 29229926]; RPS20 (BioGRID) [PMID 29229926]; RPS21 (BioGRID) [PMID 29229926]; RPS23 (BioGRID) [PMID 29229926]; RPS24 (BioGRID) [PMID 29229926]; RPS25 (BioGRID) [PMID 29229926]; RPS26 (BioGRID) [PMID 29229926]; RPS26P11 (BioGRID) [PMID 29229926].
RECQL4 interacts with RPS27A (BioGRID) [PMID 29229926]; RPS27L (BioGRID) [PMID 29229926]; RPS28 (BioGRID) [PMID 29229926]; RPS29 (BioGRID) [PMID 29229926]; RPS3 (BioGRID) [PMID 29229926]; RPS3A (BioGRID) [PMID 29229926]; RPS4X (BioGRID) [PMID 29229926]; RPS5 (BioGRID) [PMID 29229926]; RPS6 (BioGRID) [PMID 29229926]; RPS7 (BioGRID) [PMID 29229926]; RPS8 (BioGRID) [PMID 29229926, 34921745]; RPS9 (BioGRID) [PMID 29229926]; RPSA (BioGRID) [PMID 29229926]; RPUSD3 (BioGRID) [PMID 29229926]; RRBP1 (BioGRID) [PMID 29229926]; RRP1 (BioGRID) [PMID 29229926]; RRP12 (BioGRID) [PMID 29229926]; RSAD1 (BioGRID) [PMID 29229926]; RSL1D1 (BioGRID) [PMID 29229926]; RSL24D1 (BioGRID) [PMID 29229926]; RTCB (BioGRID) [PMID 29229926]; RTRAF (BioGRID) [PMID 29229926]; RUVBL1 (BioGRID) [PMID 29229926]; RUVBL2 (BioGRID) [PMID 29229926]; S100A2 (BioGRID) [PMID 33961781].
RECQL4 interacts with SAAL1 (BioGRID) [PMID 29229926]; SAMD4B (BioGRID) [PMID 29229926]; SAP18 (BioGRID) [PMID 29229926]; SARNP (BioGRID) [PMID 29229926]; SARS2 (BioGRID) [PMID 29229926]; SART3 (BioGRID) [PMID 29229926]; SBSN (BioGRID) [PMID 29229926]; SCFD1 (BioGRID) [PMID 29229926]; SDAD1 (BioGRID) [PMID 29229926]; SDHA (BioGRID) [PMID 29229926]; SDHB (BioGRID) [PMID 29229926]; SEC13 (BioGRID) [PMID 29229926]; SEC16A (BioGRID) [PMID 29229926]; SEC22B (BioGRID) [PMID 29229926]; SEC23A (BioGRID) [PMID 29229926]; SEC23B (BioGRID) [PMID 29229926]; SEC24C (BioGRID) [PMID 29229926]; SEC61B (BioGRID) [PMID 29229926]; SEH1L (BioGRID) [PMID 29229926]; SENP3 (BioGRID) [PMID 33961781]; SERBP1 (BioGRID) [PMID 29229926]; SERPINH1 (BioGRID) [PMID 29229926]; SET (BioGRID) [PMID 29229926]; SETSIP (BioGRID) [PMID 29229926]; SF3A1 (BioGRID) [PMID 29229926].
RECQL4 interacts with SF3A3 (BioGRID) [PMID 29229926]; SF3B1 (BioGRID) [PMID 29229926]; SF3B2 (BioGRID) [PMID 29229926]; SF3B3 (BioGRID) [PMID 29229926, 33961781]; SF3B4 (BioGRID) [PMID 29229926]; SFN (BioGRID) [PMID 34921745]; SFPQ (BioGRID) [PMID 29229926]; SH3GL1 (BioGRID) [PMID 29229926]; SHCBP1 (BioGRID) [PMID 29229926]; SIMC1 (BioGRID) [PMID 29229926]; SIRT1 (BioGRID) [PMID 23382074, 29229926, 34921745]; SKAP1 (IntAct/BioGRID) [PMID 26186194, 28514442, 33961781]; SKIC8 (BioGRID) [PMID 29229926]; SKP1 (BioGRID) [PMID 29229926]; SLC16A1 (BioGRID) [PMID 29229926]; SLC16A11 (IntAct) [PMID 28666119]; SLC16A8 (BioGRID) [PMID 29229926]; SLC1A5 (BioGRID) [PMID 29229926]; SLC25A11 (BioGRID) [PMID 29229926]; SLC25A12 (BioGRID) [PMID 29229926]; SLC25A13 (BioGRID) [PMID 29229926]; SLC25A22 (BioGRID) [PMID 29229926]; SLC25A3 (BioGRID) [PMID 29229926]; SLC25A4 (BioGRID) [PMID 29229926]; SLC25A48 (BioGRID) [PMID 29229926].
RECQL4 interacts with SLC25A5 (BioGRID) [PMID 29229926]; SLC25A6 (BioGRID) [PMID 29229926]; SLC3A2 (BioGRID) [PMID 29229926]; SLC7A5 (BioGRID) [PMID 29229926]; SLIRP (BioGRID) [PMID 29229926]; SLX9 (BioGRID) [PMID 29229926]; SMARCA1 (BioGRID) [PMID 29229926]; SMARCA5 (BioGRID) [PMID 29229926]; SMARCB1 (BioGRID) [PMID 29229926]; SMARCC2 (BioGRID) [PMID 29229926]; SMARCD2 (BioGRID) [PMID 29229926]; SMARCE1 (BioGRID) [PMID 29229926]; SMC3 (BioGRID) [PMID 29229926]; SMNDC1 (BioGRID) [PMID 29229926, 34921745]; SMU1 (BioGRID) [PMID 29229926]; SND1 (BioGRID) [PMID 29229926]; SNRNP200 (BioGRID) [PMID 29229926]; SNRNP70 (BioGRID) [PMID 29229926]; SNRPA1 (BioGRID) [PMID 29229926]; SNRPB (BioGRID) [PMID 29229926]; SNRPB2 (BioGRID) [PMID 29229926]; SNRPD1 (BioGRID) [PMID 29229926]; SNRPD2 (BioGRID) [PMID 29229926]; SNRPD3 (BioGRID) [PMID 29229926]; SNRPE (BioGRID) [PMID 29229926].
RECQL4 interacts with SNRPF (BioGRID) [PMID 29229926]; SNRPGP15 (BioGRID) [PMID 29229926]; SNTB2 (BioGRID) [PMID 29229926]; SNX9 (BioGRID) [PMID 29229926]; SOHLH1 (BioGRID) [PMID 33961781]; SPECC1L (BioGRID) [PMID 29229926]; SPG11 (BioGRID) [PMID 29229926]; SPIN1 (BioGRID) [PMID 29229926]; SPRTN (BioGRID) [PMID 29229926]; SPTLC1 (BioGRID) [PMID 29229926]; SRP14 (BioGRID) [PMID 29229926]; SRP19 (BioGRID) [PMID 29229926]; SRP54 (BioGRID) [PMID 29229926]; SRP68 (BioGRID) [PMID 29229926]; SRP72 (BioGRID) [PMID 29229926]; SRPK1 (BioGRID) [PMID 29229926]; SRPRB (BioGRID) [PMID 29229926]; SRSF1 (BioGRID) [PMID 29229926]; SRSF10 (BioGRID) [PMID 29229926]; SRSF3 (BioGRID) [PMID 29229926]; SRSF4 (BioGRID) [PMID 29229926]; SRSF6 (BioGRID) [PMID 29229926]; SRSF7 (BioGRID) [PMID 29229926]; SRSF9 (BioGRID) [PMID 29229926]; SSB (BioGRID) [PMID 29229926].
RECQL4 interacts with SSBP1 (BioGRID) [PMID 29229926]; SSR1 (BioGRID) [PMID 29229926]; SSR4 (BioGRID) [PMID 29229926]; SSRP1 (BioGRID) [PMID 29229926]; STAU1 (BioGRID) [PMID 29229926, 34921745]; STEEP1 (BioGRID) [PMID 29229926]; STIP1 (BioGRID) [PMID 29229926]; STK3 (BioGRID) [PMID 29229926]; STOML2 (BioGRID) [PMID 29229926]; STON2 (BioGRID) [PMID 29229926]; STRAP (BioGRID) [PMID 29229926]; STUB1 (BioGRID) [PMID 29229926]; SUGT1 (BioGRID) [PMID 29229926]; SUN2 (BioGRID) [PMID 29229926]; SUPT16H (BioGRID) [PMID 29229926]; SUPT5H (BioGRID) [PMID 29229926]; SYNCRIP (BioGRID) [PMID 29229926]; TAF9B (BioGRID) [PMID 29229926]; TARBP2 (BioGRID) [PMID 29229926]; TARDBP (BioGRID) [PMID 29229926]; TARS1 (BioGRID) [PMID 29229926]; TARS2 (BioGRID) [PMID 29229926]; TBC1D4 (BioGRID) [PMID 29229926]; TBCK (BioGRID) [PMID 29229926]; TBL2 (BioGRID) [PMID 29229926].
RECQL4 interacts with TBP (BioGRID) [PMID 29229926]; TBPL2 (BioGRID) [PMID 29229926]; TBR1 (BioGRID) [PMID 29229926]; TCF25 (BioGRID) [PMID 29229926]; TCOF1 (BioGRID) [PMID 29229926]; TCP1 (BioGRID) [PMID 29229926]; TECR (BioGRID) [PMID 29229926]; TEFM (BioGRID) [PMID 29229926]; TERF1 (IntAct/BioGRID) [PMID 21044950]; TERF2IP (IntAct/BioGRID) [PMID 21044950, 29229926]; TFAM (BioGRID) [PMID 29229926]; TFB1M (BioGRID) [PMID 29229926]; TFB2M (BioGRID) [PMID 29229926]; TFCP2 (BioGRID) [PMID 29229926]; THUMPD3 (BioGRID) [PMID 29229926]; TIMELESS (BioGRID) [PMID 19696745]; TIMM23B (BioGRID) [PMID 29229926]; TIMM50 (BioGRID) [PMID 29229926]; TIPIN (BioGRID) [PMID 19696745, 29229926]; TIPRL (BioGRID) [PMID 29229926]; TKT (BioGRID) [PMID 29229926]; TMA16 (BioGRID) [PMID 29229926]; TMED10 (BioGRID) [PMID 29229926]; TMED2 (BioGRID) [PMID 29229926]; TMED5 (BioGRID) [PMID 29229926].
RECQL4 interacts with TMED9 (BioGRID) [PMID 29229926]; TMEM33 (BioGRID) [PMID 29229926]; TMEM80 (BioGRID) [PMID 29229926]; TMOD1 (BioGRID) [PMID 29229926]; TMPO (BioGRID) [PMID 29229926]; TNPO1 (BioGRID) [PMID 29229926]; TNPO3 (BioGRID) [PMID 29229926]; TOMM34 (BioGRID) [PMID 29229926]; TPI1 (BioGRID) [PMID 29229926]; TPP1 (BioGRID) [PMID 29229926]; TRA2B (BioGRID) [PMID 29229926]; TRAP1 (BioGRID) [PMID 29229926]; TRAPPC3 (BioGRID) [PMID 29229926]; TRAPPC4 (BioGRID) [PMID 29229926]; TRAPPC5 (BioGRID) [PMID 29229926]; TRIM26 (BioGRID) [PMID 29229926, 34921745]; TRIM28 (BioGRID) [PMID 29229926]; TRIM41 (BioGRID) [PMID 29229926]; TRIM52 (BioGRID) [PMID 33961781]; TRIP4 (BioGRID) [PMID 29229926]; TRMT10C (BioGRID) [PMID 29229926]; TRMT11 (BioGRID) [PMID 29229926]; TRMT112 (BioGRID) [PMID 29229926]; TRMT1L (BioGRID) [PMID 29229926]; TRRAP (BioGRID) [PMID 29229926].
RECQL4 interacts with TSHZ3 (BioGRID) [PMID 29229926]; TSN (BioGRID) [PMID 29229926]; TSNAX (BioGRID) [PMID 29229926]; TSPYL1 (BioGRID) [PMID 29229926]; TSR1 (BioGRID) [PMID 29229926]; TTC4 (BioGRID) [PMID 29229926]; TTC6 (BioGRID) [PMID 29229926]; TTK (BioGRID) [PMID 29229926]; TTLL11 (BioGRID) [PMID 29229926]; TUBA1A (BioGRID) [PMID 29229926]; TUBA1B (BioGRID) [PMID 29229926]; TUBAL3 (BioGRID) [PMID 29229926]; TUBB (BioGRID) [PMID 29229926, 33961781]; TUBB1 (BioGRID) [PMID 29229926]; TUBB2A (BioGRID) [PMID 29229926]; TUBB3 (BioGRID) [PMID 29229926]; TUBB4A (BioGRID) [PMID 29229926]; TUBB4B (BioGRID) [PMID 29229926, 34921745]; TUBB6 (BioGRID) [PMID 29229926, 34921745]; TUBG1 (BioGRID) [PMID 29229926]; TUFM (BioGRID) [PMID 29229926]; TUSC2 (BioGRID) [PMID 29229926]; TUT1 (BioGRID) [PMID 29229926]; TXN (BioGRID) [PMID 29229926]; TXNDC5 (BioGRID) [PMID 29229926].
RECQL4 interacts with U2AF1 (BioGRID) [PMID 29229926]; U2AF2 (BioGRID) [PMID 29229926]; UBA1 (BioGRID) [PMID 29229926]; UBA52 (BioGRID) [PMID 29229926]; UBB (BioGRID) [PMID 29229926]; UBC (BioGRID) [PMID 29229926]; UBE2L3 (BioGRID) [PMID 29229926]; UBE2O (BioGRID) [PMID 29229926, 34921745, 36273042]; UBR1 (BioGRID/HPRD) [PMID 15317757]; UBR2 (BioGRID/HPRD) [PMID 15317757]; UBR5 (BioGRID) [PMID 29229926]; UBXN1 (BioGRID) [PMID 29229926]; UBXN7 (BioGRID) [PMID 29229926]; UCHL5 (BioGRID) [PMID 29229926]; UFD1 (BioGRID) [PMID 29229926]; UGGT1 (BioGRID) [PMID 29229926]; UNC13B (BioGRID) [PMID 29229926]; UPF1 (BioGRID) [PMID 29229926]; UPP1 (BioGRID) [PMID 33961781]; UQCC5 (BioGRID) [PMID 29229926]; UQCRC2 (BioGRID) [PMID 29229926]; URI1 (BioGRID) [PMID 29229926]; USP11 (BioGRID) [PMID 29229926]; USP15 (BioGRID) [PMID 29229926]; USP2 (BioGRID) [PMID 36436562].
RECQL4 interacts with USP34 (BioGRID) [PMID 29229926]; USP7 (BioGRID) [PMID 29229926, 34921745]; USP9X (BioGRID) [PMID 29229926, 34921745]; UTP14A (BioGRID) [PMID 29229926]; UVSSA (BioGRID) [PMID 32355176]; VAPA (BioGRID) [PMID 29229926]; VAPB (BioGRID) [PMID 29229926]; VCP (BioGRID) [PMID 29229926]; VDAC1 (BioGRID) [PMID 29229926]; VDAC2 (BioGRID) [PMID 29229926]; VIM (BioGRID) [PMID 29229926]; VPS18 (BioGRID) [PMID 29229926]; VPS29 (BioGRID) [PMID 29229926]; VPS33A (BioGRID) [PMID 29229926]; VPS35 (BioGRID) [PMID 29229926]; VWA2 (BioGRID) [PMID 33961781]; VWCE (IntAct/BioGRID) [PMID 28514442]; WASHC1 (BioGRID) [PMID 29229926]; WASHC4 (BioGRID) [PMID 29229926]; WDR11 (BioGRID) [PMID 29229926]; WDR26 (BioGRID) [PMID 29229926]; WDR5 (BioGRID) [PMID 29229926]; WDR5B (BioGRID) [PMID 29229926]; WDR6 (BioGRID) [PMID 29229926]; WDR75 (BioGRID) [PMID 29229926].
RECQL4 interacts with WDR77 (BioGRID) [PMID 29229926]; WDR82 (BioGRID) [PMID 29229926]; WDR87 (BioGRID) [PMID 29229926]; WRAP53 (BioGRID) [PMID 33674555]; WTAP (BioGRID) [PMID 29229926]; WWP2 (BioGRID) [PMID 31048545]; XPO1 (BioGRID) [PMID 29229926]; XRCC5 (BioGRID) [PMID 29229926]; XRCC6 (BioGRID) [PMID 29229926]; XRN2 (BioGRID) [PMID 29229926]; YARS2 (BioGRID) [PMID 29229926]; YBX1 (BioGRID) [PMID 29229926]; YBX3 (BioGRID) [PMID 29229926]; YME1L1 (BioGRID) [PMID 29229926]; YPEL5 (BioGRID) [PMID 29229926]; YWHAB (BioGRID) [PMID 29229926]; YWHAE (BioGRID) [PMID 29229926]; YWHAG (BioGRID) [PMID 29229926]; YWHAH (BioGRID) [PMID 29229926]; YWHAQ (BioGRID) [PMID 29229926]; YWHAZ (BioGRID) [PMID 29229926]; ZBTB10 (BioGRID) [PMID 29229926]; ZC3H15 (BioGRID) [PMID 29229926]; ZC3H8 (BioGRID) [PMID 29229926]; ZC3HAV1 (BioGRID) [PMID 29229926].
RECQL4 interacts with ZFP91 (BioGRID) [PMID 29229926]; ZFR (BioGRID) [PMID 29229926]; ZFYVE16 (BioGRID) [PMID 29229926]; ZNF148 (BioGRID) [PMID 29229926]; ZNF207 (BioGRID) [PMID 29229926]; ZNF252P-AS1 (BioGRID) [PMID 33961781]; ZNF326 (BioGRID) [PMID 29229926]; ZNF333 (BioGRID) [PMID 29229926]; ZNF346 (BioGRID) [PMID 29229926]; ZNF638 (BioGRID) [PMID 29229926]; ZNF764 (BioGRID) [PMID 33961781]; ZNF768 (BioGRID) [PMID 29229926]; ZNHIT6 (BioGRID) [PMID 29229926]; ZNRD2 (BioGRID) [PMID 33961781]; ZSWIM8 (BioGRID) [PMID 29229926].